# resistance to chemicals: decreased (ethanol) (part 1 of 3)

Organism: Saccharomyces cerevisiae S288C
Source: Saccharomyces Genome Database phenotype annotations

Genes whose perturbation gives this phenotype (919):
- CTF4: null, homozygous diploid, systematic mutation set PMID:16879425
- SNF1: null, systematic mutation set PMID:19638689
- YEF3: null, heterozygous diploid, systematic mutation set PMID:14718172
- RUD3 (Rud3p): null, systematic mutation set PMID:19054128
- MRPS16: null, systematic mutation set PMID:19633105
- CBP4: null, systematic mutation set PMID:19054128
- SWS2: null, systematic mutation set PMID:19054128; null, systematic mutation set PMID:19633105
- YDR230W: null, systematic mutation set PMID:19054128
- AIM26: null, homozygous diploid, systematic mutation set, YPD, moderate growth defect PMID:16729036; null, homozygous diploid, systematic mutation set PMID:16879425; null, systematic mutation set PMID:19054128; 2 more
- YML012C-A: null, systematic mutation set PMID:19633105
- SEC66: null, systematic mutation set PMID:16598687; null, homozygous diploid, systematic mutation set, YPD, strong growth defect PMID:16729036; null, systematic mutation set PMID:19638689; 1 more
- TOD6: overexpression, systematic mutation set, exacerbates toxicity PMID:27693355
- TOM40: null, heterozygous diploid, systematic mutation set PMID:19633105
- VID28: null, systematic mutation set PMID:19054128
- DIE2: null, systematic mutation set PMID:19054128
- VPS68: null, systematic mutation set PMID:19054128
- NAT3 (peptide alpha-N-acetyltransferase complex B subunit NAT3): null, homozygous diploid, systematic mutation set PMID:16879425; null, systematic mutation set PMID:19633105
- SIN4 (Sin4p): null, systematic mutation set PMID:19633105
- OPT1 (oligopeptide transporter OPT1): null, systematic mutation set PMID:19054128
- ERG24: null, systematic mutation set PMID:19638689; null, systematic mutation set PMID:19633105
- HTL1: null, homozygous diploid, systematic mutation set, YPD, strong growth defect PMID:16729036; null, homozygous diploid, systematic mutation set PMID:16879425
- FCF1: null, heterozygous diploid, systematic mutation set PMID:14718172
- BUD31 (U2 snRNP complex subunit BUD31): null, systematic mutation set PMID:19633105
- YPT11: overexpression, systematic mutation set, exacerbates toxicity PMID:27693355
- SAM37: null, homozygous diploid, systematic mutation set, YPD, moderate growth defect PMID:16729036; null, homozygous diploid, systematic mutation set PMID:16879425; null, systematic mutation set PMID:19633105
- CAF40: null, systematic mutation set PMID:19054128
- SWE1: null, systematic mutation set PMID:19054128
- IES6: null, homozygous diploid, systematic mutation set PMID:16879425
- VPS25 (ESCRT-II subunit protein VPS25): null, homozygous diploid, systematic mutation set, YPD, moderate growth defect PMID:16729036; null, systematic mutation set PMID:19054128
- FMP25: null, systematic mutation set PMID:19054128
- MRPL33: null, systematic mutation set PMID:19054128
- AAT2: null, systematic mutation set PMID:19054128
- ICE2: null, homozygous diploid, systematic mutation set PMID:16879425
- CNM67: null, homozygous diploid, systematic mutation set PMID:16879425
- ATP5 (F1F0 ATP synthase subunit 5): null, systematic mutation set PMID:19633105
- NGG1: null, systematic mutation set PMID:16598687
- LCB5: null, systematic mutation set PMID:19054128
- SSH1: null, systematic mutation set PMID:19054128
- IDP1: null, homozygous diploid, systematic mutation set PMID:16879425
- TDA5: null, systematic mutation set PMID:19054128
- SGF29: null, systematic mutation set PMID:19054128
- YGR064W: null, systematic mutation set PMID:19054128
- SPC72: null, systematic mutation set PMID:19638689
- MSN2: null, classical genetics, pretreated with 5% (v/v) ethanol, decreased acquisition of ethanol tolerance PMID:20855568; reduction of function, classical genetics PMID:30507007; reduction of function, classical genetics PMID:31087774
- MNE1: null, systematic mutation set PMID:19054128
- IXR1: activation, classical genetics, tolerance to EtOH reduced at both 18–20% PMID:36982719
- RTG3 (Rtg3p): null, systematic mutation set PMID:19054128; null, systematic mutation set PMID:19633105
- ARD1: null, homozygous diploid, systematic mutation set PMID:16879425; null, systematic mutation set PMID:19638689; null, systematic mutation set PMID:19633105
- RAV2: null, systematic mutation set PMID:19054128
- DSE2: null, heterozygous diploid, systematic mutation set PMID:14718172
- VPS15: null, systematic mutation set PMID:16598687; null, systematic mutation set PMID:19633105
- PFD1: null, homozygous diploid, systematic mutation set PMID:16879425; null, systematic mutation set PMID:19054128
- RSC1: null, homozygous diploid, systematic mutation set, YPD, moderate growth defect PMID:16729036; null, systematic mutation set PMID:19054128
- TRA1: null, classical genetics, permissive temperature (30°C), strong growth defect relative to wt, the tra1-R3456Q single mutant, and the tra1-R3389Q,R3390Q doubl PMID:29626083
- VPS63: null, homozygous diploid, systematic mutation set, YPD, moderate growth defect PMID:16729036
- MED8: null, heterozygous diploid, systematic mutation set PMID:19633105
- NUC1: null, systematic mutation set PMID:19054128
- CTT1: null, classical genetics PMID:17387467; null, classical genetics PMID:21437883
- YKL169C: null, systematic mutation set PMID:19054128
- HMI1: null, systematic mutation set PMID:16598687; null, systematic mutation set PMID:19054128; null, systematic mutation set PMID:19638689
- ERV29: null, systematic mutation set PMID:19054128
- SET5: null, systematic mutation set PMID:19633105
- PPA2: null, heterozygous diploid, systematic mutation set PMID:14718172; null, systematic mutation set PMID:19054128
- SOD2: null, homozygous diploid, systematic mutation set, YPD, moderate growth defect PMID:16729036; null, homozygous diploid, systematic mutation set PMID:16879425; null, systematic mutation set PMID:19054128; 2 more
- GCN5 (histone acetyltransferase GCN5): null, systematic mutation set PMID:16598687; null, systematic mutation set PMID:19633105
- MTF2: null, systematic mutation set PMID:16598687; null, systematic mutation set PMID:19054128
- RAV1: null, systematic mutation set PMID:19054128; null, systematic mutation set PMID:19633105
- ATG41: null, heterozygous diploid, systematic mutation set PMID:14718172
- ADO1: null, homozygous diploid, systematic mutation set, YPD, moderate growth defect PMID:16729036; null, systematic mutation set PMID:19633105
- OPI8: null, systematic mutation set PMID:19054128; null, systematic mutation set PMID:19633105
- ATP15: null, homozygous diploid, systematic mutation set PMID:16879425; null, systematic mutation set PMID:19633105
- STE50: null, systematic mutation set PMID:19633105
- MNN10: null, systematic mutation set PMID:19633105
- DOA4: null, homozygous diploid, systematic mutation set, YPD, moderate growth defect PMID:16729036; null, homozygous diploid, systematic mutation set PMID:16879425; null, systematic mutation set PMID:19638689; 1 more
- RVS167: null, homozygous diploid, systematic mutation set, YPD, strong growth defect PMID:16729036
- POL32: null, homozygous diploid, systematic mutation set, YPD, strong growth defect PMID:16729036; null, homozygous diploid, systematic mutation set PMID:16879425; null, systematic mutation set PMID:19633105
- YDR010C: null, systematic mutation set PMID:19054128
- PFK26: null, systematic mutation set PMID:19633105
- ALG6: null, homozygous diploid, systematic mutation set PMID:16879425; null, systematic mutation set PMID:19054128
- RAD18: null, systematic mutation set PMID:19054128
- QCR2: null, systematic mutation set PMID:19054128
- SGS1: null, systematic mutation set PMID:19054128
- RPS8A: null, systematic mutation set PMID:19054128
- SNT309: null, homozygous diploid, systematic mutation set PMID:16879425; null, systematic mutation set PMID:19633105
- GSH1: null, systematic mutation set PMID:19054128
- RGI1: null, classical genetics PMID:21437883
- AIM34 (Aim34p): null, homozygous diploid, systematic mutation set PMID:16879425
- MVB12: null, systematic mutation set PMID:19054128
- RPL19B: null, systematic mutation set PMID:19054128
- TUP1: null, classical genetics, 2-fold reduction in survival of the null mutant compared to wt cells where survival is reduced by 20 PMID:37566621
- CTR1: null, systematic mutation set PMID:19054128
- ADA2: null, classical genetics PMID:11523784
- RPA12: null, systematic mutation set PMID:19638689
- RAD17: null, systematic mutation set PMID:19638689
- HER2: null, systematic mutation set PMID:19054128
- YND1 (apyrase): null, homozygous diploid, systematic mutation set PMID:16879425
- POR1: null, systematic mutation set PMID:19633105
- XYL2: null, systematic mutation set PMID:19054128
- PEP12 (SNAP receptor PEP12): null, systematic mutation set PMID:19633105
- NCW2: null, systematic mutation set PMID:19633105; null, classical genetics, polyhexamethylene biguanide (0.005%), 69% reduction in the growth rate of the null mutant treated with ethanol, after pretreatment with PH PMID:31598818
- VMA7: null, systematic mutation set PMID:19638689; null, systematic mutation set PMID:19633105
- SOD1: null, classical genetics PMID:17884808; null, systematic mutation set PMID:19638689; null, systematic mutation set PMID:19633105; 2 more
- PAP2: null, systematic mutation set PMID:19054128
- YCR087W: null, systematic mutation set PMID:19054128
- YBR292C: null, systematic mutation set PMID:19054128
- LIP2 (lipoyl(octanoyl) transferase LIP2): null, systematic mutation set PMID:19054128
- DHH1: null, homozygous diploid, systematic mutation set PMID:16879425; null, systematic mutation set PMID:19633105
- YDJ1: null, systematic mutation set PMID:19638689
- UME6 (DNA-binding transcriptional regulator UME6): null, homozygous diploid, systematic mutation set, YPD, strong growth defect PMID:16729036; null, homozygous diploid, systematic mutation set PMID:16879425; null, systematic mutation set PMID:19638689; 1 more
- SOH1: null, systematic mutation set PMID:19633105
- TTI2: conditional, classical genetics, permissive temperature (30°C), severe reduction in growth PMID:27172216; conditional, classical genetics, permissive temperature (30°C) PMID:27172216
- LIP5: null, systematic mutation set PMID:19054128; null, systematic mutation set PMID:19638689; null, systematic mutation set PMID:19633105
- MZM1: null, systematic mutation set PMID:19054128
- MRPL20: null, systematic mutation set PMID:19054128
- SWT21: null, heterozygous diploid, systematic mutation set PMID:14718172; null, systematic mutation set PMID:19054128
- YCL001W-A: null, systematic mutation set PMID:19054128
- OPI3: null, systematic mutation set PMID:19633105
- IDI1: null, heterozygous diploid, systematic mutation set PMID:19633105
- TSR2 (Tsr2p): null, homozygous diploid, systematic mutation set PMID:16879425
- MRF1 (Mrf1p): null, systematic mutation set PMID:19054128
- PTK2: null, systematic mutation set PMID:19054128
- LEA1 (U2 snRNP complex subunit LEA1): null, homozygous diploid, systematic mutation set, YPD, moderate growth defect PMID:16729036
- RAM1: null, systematic mutation set PMID:19054128
- MRPS5: null, systematic mutation set PMID:19054128
- VPS54: null, homozygous diploid, systematic mutation set, YPD, moderate growth defect PMID:16729036; null, homozygous diploid, systematic mutation set PMID:16879425; null, systematic mutation set PMID:19054128; 1 more
- NCL1: null, systematic mutation set PMID:19633105
- MTC6: overexpression, systematic mutation set, exacerbates toxicity PMID:27693355
- VPS29: null, systematic mutation set PMID:16598687
- NEM1: null, systematic mutation set PMID:19054128
- LSM7: null, systematic mutation set PMID:19054128
- BRP1: null, systematic mutation set PMID:19054128
- RSM24: null, systematic mutation set PMID:19054128
- RFC4: overexpression, systematic mutation set, exacerbates toxicity PMID:27693355
- IMP2 (endopeptidase catalytic subunit): null, systematic mutation set PMID:19054128
- ISA2 (Isa2p): null, homozygous diploid, systematic mutation set, YPD, moderate growth defect PMID:16729036; null, homozygous diploid, systematic mutation set PMID:16879425
- YPL077C: null, systematic mutation set PMID:19054128; null, systematic mutation set PMID:19633105
- YDR149C: null, homozygous diploid, systematic mutation set, YPD, strong growth defect PMID:16729036; null, homozygous diploid, systematic mutation set PMID:16879425
- PEX3: null, systematic mutation set PMID:19633105
- ERV14: null, systematic mutation set PMID:19054128
- SSN8: null, systematic mutation set PMID:19633105
- MRX8: null, heterozygous diploid, systematic mutation set PMID:14718172
- DBP7: null, systematic mutation set PMID:19633105
- DIA4: null, homozygous diploid, systematic mutation set, YPD, moderate growth defect PMID:16729036; null, systematic mutation set PMID:19054128
- MIG1: null, systematic mutation set PMID:19633105
- ATP11: null, systematic mutation set PMID:19638689
- UGO1: null, systematic mutation set PMID:19633105; overexpression, systematic mutation set, exacerbates toxicity PMID:27693355
- REG1: null, systematic mutation set PMID:19633105
- ATP1: null, systematic mutation set PMID:16598687
- MRPL6: null, systematic mutation set PMID:19054128; null, systematic mutation set PMID:19633105
- RPS26B: null, systematic mutation set PMID:19054128; null, systematic mutation set PMID:19638689
- RER1: null, systematic mutation set PMID:19054128
- SHP1: null, homozygous diploid, systematic mutation set, YPD, strong growth defect PMID:16729036; null, homozygous diploid, systematic mutation set PMID:16879425
- LMO1: null, systematic mutation set PMID:19054128
- RPL1B: null, systematic mutation set PMID:19633105
- DPM1: null, heterozygous diploid, systematic mutation set PMID:14718172
- MRX14: null, systematic mutation set PMID:19633105
- CIN2: null, systematic mutation set PMID:19633105
- OCA5: null, systematic mutation set PMID:19054128
- MRP21: null, systematic mutation set PMID:19633105
- USV1: null, classical genetics PMID:21437883
- SWI3: null, homozygous diploid, systematic mutation set PMID:16879425
- VPS20: null, homozygous diploid, systematic mutation set, YPD, moderate growth defect PMID:16729036; null, homozygous diploid, systematic mutation set PMID:16879425; null, systematic mutation set PMID:19638689; 1 more
- FUN26: null, systematic mutation set PMID:19054128
- BIK1: null, heterozygous diploid, systematic mutation set PMID:14718172; null, homozygous diploid, systematic mutation set, YPD, moderate growth defect PMID:16729036; null, homozygous diploid, systematic mutation set PMID:16879425
- ATG7: null, classical genetics, YPD PMID:32157425
- GPP1: null, systematic mutation set PMID:19054128; null, classical genetics, low survival rate compared to wt PMID:34105981
- COG5: null, systematic mutation set PMID:19054128
- NUP120: null, homozygous diploid, systematic mutation set PMID:16879425; null, systematic mutation set PMID:19638689
- TRM9: null, systematic mutation set PMID:19054128
- ARF1: null, systematic mutation set PMID:19633105
- CSG2: null, homozygous diploid, systematic mutation set PMID:16879425; null, systematic mutation set PMID:19054128
- ARO7: null, systematic mutation set PMID:19054128
- KAP122: null, systematic mutation set PMID:19054128
- NUP170: null, systematic mutation set PMID:19633105
- RIB4 (lumazine synthase RIB4): null, systematic mutation set PMID:16598687; null, systematic mutation set PMID:19633105
- VPS41: null, homozygous diploid, systematic mutation set PMID:16879425; null, systematic mutation set PMID:19633105
- BFR1: null, homozygous diploid, systematic mutation set PMID:16879425
- GRR1: null, homozygous diploid, systematic mutation set PMID:16879425
- GUF1: null, systematic mutation set PMID:19054128
- ATG34: null, systematic mutation set PMID:19054128
- CKB2: null, systematic mutation set PMID:19054128
- ISA1: null, systematic mutation set PMID:19054128
- VPS33: null, systematic mutation set PMID:19633105
- MEH1: null, homozygous diploid, systematic mutation set, YPD, moderate growth defect PMID:16729036; null, homozygous diploid, systematic mutation set PMID:16879425; null, systematic mutation set PMID:19054128
- CTR9: null, systematic mutation set PMID:19633105
- CLB5: overexpression, systematic mutation set, exacerbates toxicity PMID:27693355
- RTS1: null, systematic mutation set PMID:19054128
- ELO2: null, systematic mutation set PMID:16598687; overexpression, systematic mutation set, exacerbates toxicity PMID:27693355
- SDO1: null, classical genetics, sensitivity to 8% ethanol is partially reversed by treatment with iron chelator BPS PMID:32944219
- WHI3 (mRNA-binding protein WHI3): null, systematic mutation set PMID:19054128
- MKS1: null, systematic mutation set PMID:19054128
- ACF2: null, systematic mutation set PMID:19054128; null, systematic mutation set PMID:19638689
- BOL2: null, systematic mutation set PMID:19633105
- IRA2: null, systematic mutation set PMID:19054128
- ARO3: null, systematic mutation set PMID:19054128
- UBR1: null, classical genetics, strong growth defect at 23 deg C PMID:20080635; null, classical genetics PMID:29861160
- URA3: reduction of function, classical genetics PMID:26116212
- ATP25 (Atp25p): null, systematic mutation set PMID:19054128
- YGL218W: null, systematic mutation set PMID:19633105
- AXL2: overexpression, systematic mutation set, exacerbates toxicity PMID:27693355
- TOM70: null, homozygous diploid, systematic mutation set, YPD, moderate growth defect PMID:16729036
- IRC3: null, systematic mutation set PMID:19054128
- SWI1: null, heterozygous diploid, systematic mutation set PMID:14718172
- SAP190 (Sap190p): null, systematic mutation set PMID:19054128
- YDL012C: null, systematic mutation set PMID:19054128
- KAP95: overexpression, systematic mutation set, exacerbates toxicity PMID:27693355
- OM45: null, classical genetics PMID:21437883
- PPZ2: overexpression, systematic mutation set, exacerbates toxicity PMID:27693355
- CTI6: null, systematic mutation set PMID:19054128
- RAD27: null, homozygous diploid, systematic mutation set, YPD, moderate growth defect PMID:16729036; null, homozygous diploid, systematic mutation set PMID:16879425; null, systematic mutation set PMID:19638689
- VMA9 (H(+)-transporting V0 sector ATPase subunit e): null, homozygous diploid, systematic mutation set PMID:16879425; null, systematic mutation set PMID:19633105
- TPD3: null, systematic mutation set PMID:19638689; null, systematic mutation set PMID:19633105
- SHY1: null, heterozygous diploid, systematic mutation set PMID:14718172; null, systematic mutation set PMID:19054128
- SPT3: null, systematic mutation set PMID:16598687; null, systematic mutation set PMID:19633105
- PAF1: null, homozygous diploid, systematic mutation set PMID:16879425
- OPI6: null, systematic mutation set PMID:19054128
- PAT1: null, classical genetics PMID:11523784; null, systematic mutation set PMID:16598687; null, homozygous diploid, systematic mutation set PMID:16879425
- ELP6: null, homozygous diploid, systematic mutation set PMID:16879425
- MRPL32: null, systematic mutation set PMID:19054128
- VRP1: null, homozygous diploid, systematic mutation set, YPD, strong growth defect PMID:16729036; null, systematic mutation set PMID:19633105
- VPS16: null, systematic mutation set PMID:16598687; null, homozygous diploid, systematic mutation set, YPD, strong growth defect PMID:16729036; null, systematic mutation set PMID:19633105
- SPS1: null, systematic mutation set PMID:19054128
- CAL4: null, systematic mutation set PMID:19633105
- SDH1: null, classical genetics PMID:17884808
- PIN4: null, systematic mutation set PMID:19054128
- YDL114W: null, systematic mutation set PMID:16598687; null, systematic mutation set PMID:19054128
- GCN1: null, systematic mutation set PMID:19054128
- KCS1 (inositol polyphosphate kinase KCS1): null, homozygous diploid, systematic mutation set PMID:16879425; null, systematic mutation set PMID:19633105
- TPS1: null, systematic mutation set PMID:16598687; null, systematic mutation set PMID:19054128; null, systematic mutation set PMID:19633105; 2 more
- GEP4: null, systematic mutation set PMID:19633105
- CYC3: null, systematic mutation set PMID:19054128
- RPL13B: null, homozygous diploid, systematic mutation set PMID:16879425; null, systematic mutation set PMID:19633105
- MAF1: null, systematic mutation set PMID:19633105
- BRE5: null, systematic mutation set PMID:19054128; null, systematic mutation set PMID:19633105
- ROQ1: null, classical genetics PMID:29861160
- MED2: null, systematic mutation set PMID:19633105
- TED1: null, systematic mutation set PMID:19054128
- RPH1: overexpression, systematic mutation set, exacerbates toxicity PMID:27693355
- RVS161: null, homozygous diploid, systematic mutation set, YPD, moderate growth defect PMID:16729036; null, systematic mutation set PMID:19633105
- SLA1: null, homozygous diploid, systematic mutation set, YPD, strong growth defect PMID:16729036; null, systematic mutation set PMID:19633105; null, classical genetics, pretreated with 5% (v/v) ethanol, decreased acquisition of ethanol tolerance PMID:20855568; 1 more
- EAF3: null, systematic mutation set PMID:19054128
- UMP1: null, homozygous diploid, systematic mutation set PMID:16879425
- STS1: null, heterozygous diploid, systematic mutation set PMID:19633105
- PHM8: null, classical genetics PMID:21437883
- COX23: null, systematic mutation set PMID:19054128
- DEF1: null, systematic mutation set PMID:19633105
- SSD1: null, heterozygous diploid, systematic mutation set PMID:14718172; null, homozygous diploid, systematic mutation set, YPD, strong growth defect PMID:16729036; null, homozygous diploid, systematic mutation set PMID:16879425; 2 more
- ELM1: null, homozygous diploid, systematic mutation set PMID:16879425
- UBX3: null, systematic mutation set PMID:19054128
- RMD1: null, systematic mutation set PMID:19054128
- COX16: null, systematic mutation set PMID:19054128
- ECM38: null, heterozygous diploid, systematic mutation set PMID:14718172
- PDE2: null, systematic mutation set PMID:19054128; overexpression, systematic mutation set, exacerbates toxicity PMID:27693355
- MSS18: null, systematic mutation set PMID:19054128
- CTA1: null, classical genetics PMID:17387467; null, classical genetics, tolerance to EtOH reduced at both 18–20% PMID:36982719
- YDR114C: null, systematic mutation set PMID:19054128; null, systematic mutation set PMID:19633105
- VPS9: null, systematic mutation set PMID:16598687
- AIM4: null, systematic mutation set PMID:19633105
- DBF2 (serine/threonine-protein kinase DBF2): null, systematic mutation set PMID:19054128
- SLM5 (asparagine--tRNA ligase SLM5): null, systematic mutation set PMID:19054128; null, systematic mutation set PMID:19633105
- RSM23: null, systematic mutation set PMID:19054128
- NUP53: overexpression, systematic mutation set, exacerbates toxicity PMID:27693355
- TPS2 (trehalose-phosphatase TPS2): null, systematic mutation set PMID:19638689
- HDA1: null, systematic mutation set PMID:19054128
- NNT1: null, heterozygous diploid, systematic mutation set PMID:14718172
- BRO1 (Bro1p): null, homozygous diploid, systematic mutation set, YPD, strong growth defect PMID:16729036; null, homozygous diploid, systematic mutation set PMID:16879425; null, systematic mutation set PMID:19054128; 1 more
- GPD1 (glycerol-3-phosphate dehydrogenase (NAD(+)) GPD1): null, classical genetics, low survival rate compared to wt PMID:34105981
- RTC3 (Rtc3p): null, classical genetics PMID:21437883
- VMA2: null, homozygous diploid, systematic mutation set PMID:16879425; null, systematic mutation set PMID:19638689; null, systematic mutation set PMID:19633105; 1 more
- VAM7: null, systematic mutation set PMID:19054128
- BUD6: null, systematic mutation set PMID:19054128
- ERG6: null, systematic mutation set PMID:16598687; null, systematic mutation set PMID:19054128
- MVP1 (Mvp1p): null, systematic mutation set PMID:19054128
- SPP381: null, heterozygous diploid, systematic mutation set PMID:19633105
- MSH1: null, systematic mutation set PMID:19633105
- MDJ1: null, homozygous diploid, systematic mutation set, YPD, moderate growth defect PMID:16729036; null, systematic mutation set PMID:19638689
- ALD4: null, classical genetics, significant reduction in tolerance to 6% and 8% ethanol relative to wt PMID:39462103
- CKB1: null, systematic mutation set PMID:19054128
- MRPL25: null, systematic mutation set PMID:19054128
- EAF1: null, homozygous diploid, systematic mutation set PMID:16879425
- AIP5: null, heterozygous diploid, systematic mutation set PMID:14718172
- RPS4A: null, systematic mutation set PMID:19054128
- RCY1: null, systematic mutation set PMID:19633105
- SHE4: null, homozygous diploid, systematic mutation set, YPD, moderate growth defect PMID:16729036; null, homozygous diploid, systematic mutation set PMID:16879425; null, systematic mutation set PMID:19638689; 1 more
- RXT2: null, systematic mutation set PMID:19054128; null, systematic mutation set PMID:19633105
- NUP84: null, systematic mutation set PMID:19633105
- NIP100: null, systematic mutation set PMID:19054128
- KAR3: null, systematic mutation set PMID:16598687
- RTG2: null, systematic mutation set PMID:19054128
- HBS1: null, systematic mutation set PMID:19054128

Parent terms: is a resistance to chemicals: decreased
